Absent microvilli on the surface of peripheral blood lymphocytes
Homo sapiens, Human Phenotype Ontology gene annotations

Absence of the fingerlike protrusive, actin-dependent structures found on the surface of peripheral blood lymphocytes.

Identifier: HP:0002971
Parent terms: is a Abnormal lymphocyte morphology

Genes with this phenotype in their diseases (1):
- WAS (WASP actin nucleation promoting factor): Wiskott-Aldrich syndrome (OMIM:301000)
